GO term: polyamine biosynthetic process
Species: Drosophila melanogaster
Database: Gene Ontology annotations
Description: The chemical reactions and pathways resulting in the formation of polyamines, any organic compound containing two or more amino groups.
Identifier: GO:0006596
Synonyms: polyamine anabolism; polyamine biosynthesis; polyamine formation; polyamine synthesis
Parent terms: is a polyamine metabolic process; is a biogenic amine biosynthetic process
Child terms with annotated genes: spermine biosynthetic process (3); spermidine biosynthetic process (2); putrescine biosynthetic process (2)
Aspect: biological process
Evidence codes: IEA electronic annotation

Genes annotated directly: involved in, IEA (4):
- Odc1 (Ornithine decarboxylase 1)
- Sms (Spermine synthase)
- Odc2 (Ornithine decarboxylase 2)
- SpdS (Spermidine Synthase)

Further genes annotated to more specific terms (1):
- SamDC (S-adenosylmethionine decarboxylase)
